Set: Chagas cardiomyopathy in Tripanosoma cruzi seropositivity
Species: Homo sapiens
Database: Harmonizome dataset GWAS Catalog SNP-Phenotype Associations
Link: https://www.ebi.ac.uk/gwas/search?query=Chagas cardiomyopathy in Tripanosoma cruzi seropositivity
Set type: phenotype
Association: gene-phenotype associations by manual GWAS curation
Measurement: genetic association by data aggregation from genome-wide association and other genetic association studies

Genes (12):
- SLCO1B1 (solute carrier organic anion transporter family member 1B1)
- ILRUN (inflammation and lipid regulator with UBA-like and NBR1-like domains)
- SPTB (spectrin beta, erythrocytic)
- PDGFRL (platelet derived growth factor receptor like)
- KAZN (kazrin, periplakin interacting protein)
- NRG1 (neuregulin 1)
- MITF (melanocyte inducing transcription factor)
- TRA (T cell receptor alpha locus)
- SYT9 (synaptotagmin 9)
- TIAM1 (TIAM Rac1 associated GEF 1)
- PLA2G4F (phospholipase A2 group IVF)
- LOC101929515
